calcium-activated potassium channel activity
Bos taurus, Gene Ontology annotations

Enables the transmembrane transfer of a potassium cation by a channel that opens when a calcium cation has been bound by the channel complex or one of its constituent parts.

Identifier: GO:0015269
Parent terms: is a calcium-activated cation channel activity; is a potassium channel activity
Child terms with annotated genes: small conductance calcium-activated potassium channel activity (4); intermediate conductance calcium-activated potassium channel activity (1); large conductance calcium-activated potassium channel activity (1)
Aspect: molecular function
Evidence codes: IBA biological aspect of ancestor; IDA direct assay; IEA electronic annotation; ISA sequence alignment

Genes annotated directly (2):
- KCNMA1 (potassium calcium-activated channel subfamily M alpha 1): enables, IDA PMID:16341213; IDA PMID:8973172; ISA PMID:8973172
- PKD2L1 (polycystin 2 like 1, transient receptor potential cation channel): enables, IBA

Genes annotated directly: enables, IEA (9):
KCNN2, KCNN1, KCNN3, KCNMB2, KCNMB1, KCNN4, KCNMB4, KCNK18, KCNMB3
